# ARID5A (AT-rich interaction domain 5A)

Organism: Homo sapiens
Source: ChEA3 tissue library, prostate
Content: genes co-expressed with the factor in samples of this tissue

Co-expressed genes (300):
CSRNP1, SOCS3, JUNB, ADAMTS4, FOSL2, IRF1, ZFP36, GADD45B, PER2, KLF2, HIC1, FOSB, CRISPLD2, C11orf96, SELE, JUND, FOS, RPL3P6, BHLHE40, BOC, EVA1C, CX3CL1, NR4A3, EGR3, EGR1,
ADCY5, TRANK1, BTG2, NR4A1, FGFR1, SPEG, NFATC1, TNS1, PLEKHO2, MYO15B, JUN, RHOB, SMTN, ITPKC, SNED1, GTPBP1, CEBPD, COL4A4, TTLL3, SRF, LARGE1, TEAD3, DUSP1, RBPMS, KLHL29,
ATF3, MAFK, MIDEAS, PER1, COL4A3, BCL6, RND1, PTGIS, MMP19, AKNA, FZD7, SLC25A25, KDM6B, EMILIN1, MIDN, ADAM33, SLC2A3, COL27A1, TNXB, NR4A2, MYO1F, BCL3, ITGA5, CIITA, SH3BP2,
KLF4, SEMA4C, NLRC5, PLEKHG2, CCDC9, LTBP4, BBS5, METTL21A, DPH1, ZNF331, PHYKPL, SYNE1, PPP1R15A, ZFP36L2, DENND2B, CD93, KIAA1755, SLC27A1, NFKBID, DAAM2, FAM131A, ELN, HLA-E, ZBTB47, COL16A1,
GAK, IQCN, KSR1, LMCD1, AUTS2, ZSCAN18, FHIP2B, CSRP1, SPRY1, ZNF423, EGR2, PLEKHM1P1, RGS12, VPS37B, USP36, A4GALT, RP11-631M6.3, COL14A1, FGD5, RNF122, IL4R, ITPKB, ADRA1A, PLCL1, HIF3A,
SMG6, EPAS1, EMP1, AOPEP, CISH, CACNA1C, HAAO, FBLN1, RBFOX3, CNN1, ADAMTSL4, ANKRD44, MYH11, ADGRA2, FBXW4P1, OBSCN, PHLDB1, TPCN2, RASGEF1B, CIMAP1B, SH3TC1, FOXF1, FES, MEIS1, TYMP,
JPH2, RP11-192H23.4, ITGA9, MYLK, TCF7, SLC22A20P, KANSL3, SHROOM4, PCSK7, RIPOR3, DTX2P1, IQSEC1, IRAG1, POPDC2, HDAC4, CRY2, PIEZO2, PALLD, CCDC136, MEF2D, TACC2, PDGFRB, FAM107A, ADAMTS10, PPP1R12C,
ZNF516, GGA1, WIPF1, PHF1, NFASC, ACACB, YBX3, TCF7L1, TSPYL2, CBX7, SAMD4B, PML, PLIN4, ITGA7, MNT, SYNPO2, ARHGEF17, ZEB2, FILIP1L, SNRNP70, TGFB3, NUMBL, GABBR1, ZSWIM4, NOTCH4,
ITPRIP, SVIL, ADAMTS9, TSC22D2, JAK3, LTBP3, SORBS1, RGMA, GPR17, EXD3, PDLIM3, ACAP1, TRAPPC12, MKRN5P, MAN2C1, SERPINB9, SLC12A4, ARHGAP10, DACT1, SLIT3, CYTH1, PKD1, LDB3, DOCK6, WFDC1,
SETBP1, HEMK1, FAM193B, STARD9, EVC, CCDC80, LIMS2, SEMA3B, ITGAX, PPP1R12B, PARVG, SHANK3, ARHGEF40, TCF25, STAT3, NDEL1, LENG8, SBNO2, SLC38A9, ELMO1, FKRP, LCAT, KLF9, RPRM, TP53INP2,
HMCN2, NLRP1, PIGL, SHC2, CARINH, MLLT6, STAB1, AMT, MYOCD, RAPGEF3, COL15A1, GPRASP1, TUBGCP6, TRIM56, PNMA8B, ANK2, VSTM4, PODN, TSHZ3, SOD3, SLC8A1, ITIH5, PIM3, DGLUCY, ALPK1,
GTF2IRD2B, RPL29P14, ACHE, TNS2, NHSL2, ZHX2, PHLDB3, NRP2, RILPL2, SEMA4A, BICRA, C15orf40, FGD2, KDM4B, CICP14, TVP23A, CSPG4, ELMOD3, RASD2, S1PR3, KANK2, FAIM2, MRNIP, TAGLN, BIN3
